GO term: positive regulation of cardioblast differentiation
Species: Rattus norvegicus
Database: Gene Ontology annotations
Description: Any process that activates or increases the frequency, rate or extent of cardioblast differentiation, the process in which a relatively unspecialized mesodermal cell acquires the specialized structural and/or functional features of a cardioblast. A cardioblast is a cardiac precursor cell. It is a cell that has been committed to a cardiac fate, but will undergo more cell division rather than terminally differentiating.
Identifier: GO:0051891
Synonyms: up regulation of cardioblast differentiation; up-regulation of cardioblast differentiation; upregulation of cardioblast differentiation
Parent terms: is a regulation of cardioblast differentiation; is a positive regulation of cardiocyte differentiation; is a positive regulation of stem cell differentiation
Regulates: positively regulates cardioblast differentiation
Aspect: biological process
Evidence codes: IEA electronic annotation; ISO sequence orthology; ISS sequence or structural similarity

Genes annotated directly (4):
- Nkx2-5 (NK2 homeobox 5): involved in, ISO
- Tbx5 (T-box transcription factor 5): involved in, ISS; ISO
- Tgfb2 (transforming growth factor, beta 2): involved in, ISS; ISO
- Dhx36 (DEAH-box helicase 36): involved in, ISS; IEA; ISO
